Compounds and their targets, DrugCentral
Organism: Hepatitis C virus genotype 1b (isolate BK)

daclatasvir: Genome polyprotein (P26663; inhibitor; mechanism of action; pEC50 11.046; polyprotein)
elbasvir: Genome polyprotein (P26663; inhibitor; mechanism of action; pEC50 11.523; polyprotein)
grazoprevir: Genome polyprotein (P26663; inhibitor; mechanism of action; pEC50 12.301; polyprotein)
ledipasvir: Genome polyprotein (P26663; inhibitor; mechanism of action; pEC50 11.398; polyprotein)
ombitasvir: Genome polyprotein (P26663; inhibitor; mechanism of action; pEC50 11.301; polyprotein)
vaniprevir: Genome polyprotein (P26663; inhibitor; mechanism of action; pKi 10.301; polyprotein)
velpatasvir: Genome polyprotein (P26663; inhibitor; mechanism of action; pEC50 10.796; polyprotein)
voxilaprevir: Genome polyprotein (P26663; inhibitor; mechanism of action; pKi 10.42; polyprotein)
